diencephalon internal capsule
Mus musculus, Alliance of Genome Resources curated wild-type expression

Identifier: EMAPA:18206
Parent terms: part of diencephalon
Aspect: anatomical structure

Genes expressed here (3):
- Calb2 (calbindin 2): (TS25, immunohistochemistry) PMID:11060242
- Htr4 (5 hydroxytryptamine (serotonin) receptor 4): (TS23, immunohistochemistry) PMID:19998416
- Ntn1 (netrin 1): (TS22, RNA in situ) PMID:10908620
